Transcription factor: Rara (retinoic acid receptor, alpha)
Organism: Mus musculus
Source: TFLink, small-scale evidence

Targets (44):
- Sh2d3c (SH2 domain containing 3C): chromatin immunoprecipitation assay, inferred by curator [GTRD, TRED]; PMID 27924024, 17202159
- Tgm1 (transglutaminase 1, K polypeptide): inferred by curator [TRED]; PMID 17202159
- Hoxa4 (homeobox A4): inferred by curator [TRED]; PMID 17202159
- Cnot9 (CCR4-NOT transcription complex, subunit 9): chromatin immunoprecipitation assay, inferred by curator [GTRD, TRED]; PMID 27924024, 17202159
- Cryab (crystallin, alpha B): chromatin immunoprecipitation assay, inferred by curator [GTRD, ORegAnno, PAZAR, TRED]; PMID 17202159, 18971253, 27924024, 26578589
- -: chromatin immunoprecipitation assay, inferred by curator [GTRD, TRED]; PMID 27924024, 17202159
- Pitx2 (paired-like homeodomain transcription factor 2): chromatin immunoprecipitation assay, inferred by curator [GTRD, TRRUST]; PMID 20122913, 29087512, 27924024
- Lamb1 (laminin B1): chromatin immunoprecipitation assay, inferred by curator [GTRD, TRED, TRRUST]; PMID 17202159, 27924024, 29087512, 8645318
- Pthlh (parathyroid hormone-like peptide): inferred by curator [TRED]; chromatin immunoprecipitation assay, inferred by curator [GTRD, TRED]; PMID 17202159, 27924024
- Chat (choline O-acetyltransferase): inferred by curator [TRED]; PMID 17202159
- H1f0 (H1.0 linker histone): inferred by curator [TRED]; PMID 17202159
- Ctnnb1 (catenin beta 1): chromatin immunoprecipitation assay, inferred by curator [GTRD, TRED]; PMID 27924024, 17202159
- Hoxa1 (homeobox A1): chromatin immunoprecipitation assay, inferred by curator [GTRD, ORegAnno, PAZAR, TRED]; inferred by curator [TRED]; PMID 17202159, 18971253, 27924024, 26578589
- Stat1 (signal transducer and activator of transcription 1): inferred by curator [TRRUST]; PMID 29087512, 21768647
- Nkx2-1 (NK2 homeobox 1): chromatin immunoprecipitation assay, inferred by curator [GTRD, TRED]; PMID 27924024, 17202159
- Trh (thyrotropin releasing hormone): chromatin immunoprecipitation assay, inferred by curator [GTRD, TRED]; PMID 27924024, 17202159
- Nsd1 (nuclear receptor-binding SET-domain protein 1): inferred by curator [TRED]; chromatin immunoprecipitation assay, inferred by curator [GTRD, TRED]; PMID 17202159, 27924024
- Nr2c1 (nuclear receptor subfamily 2, group C, member 1): chromatin immunoprecipitation assay, inferred by curator [GTRD, TRED]; PMID 27924024, 17202159
- Pcp2 (Purkinje cell protein 2 (L7)): inferred by curator [TRED, TRRUST]; PMID 17202159, 29087512, 9224660
- Tgfbr3 (transforming growth factor, beta receptor III): inferred by curator [TRED]; PMID 17202159
- Fli1 (Fli1 proto-oncogene, ETS transcription factor): chromatin immunoprecipitation assay, inferred by curator [GTRD, TRED]; PMID 27924024, 17202159
- Rara (retinoic acid receptor, alpha): chromatin immunoprecipitation assay, inferred by curator [GTRD, ORegAnno, PAZAR, TRED]; PMID 17202159, 18971253, 27924024, 26578589
- Slc18a3 (solute carrier family 18 (vesicular monoamine), member 3): inferred by curator [TRED]; PMID 17202159
- Flii (flightless I actin binding protein): chromatin immunoprecipitation assay, inferred by curator [GTRD, TRED]; PMID 27924024, 17202159
- Col1a2 (collagen, type I, alpha 2): chromatin immunoprecipitation assay, inferred by curator [GTRD, TRED]; PMID 27924024, 17202159
- Lgals12 (lectin, galactose binding, soluble 12): chromatin immunoprecipitation assay, inferred by curator [GTRD, TRED]; PMID 27924024, 17202159
- Klf5 (Kruppel-like transcription factor 5): chromatin immunoprecipitation assay, inferred by curator [GTRD, TRRUST]; PMID 16102021, 29087512, 27924024
- Tgm2 (transglutaminase 2, C polypeptide): chromatin immunoprecipitation assay, inferred by curator [GTRD, TRED]; PMID 27924024, 17202159
- Ptpru (protein tyrosine phosphatase receptor type U): chromatin immunoprecipitation assay, inferred by curator [GTRD, TRRUST]; PMID 27924024, 29087512, 9224660
- Rbp2 (retinol binding protein 2, cellular): inferred by curator [ORegAnno, PAZAR, TRED]; PMID 17202159, 18971253, 26578589
- Mdk (midkine): chromatin immunoprecipitation assay, inferred by curator [GTRD, ORegAnno, PAZAR, TRED]; PMID 17202159, 18971253, 27924024, 26578589
- Grip1 (glutamate receptor interacting protein 1): chromatin immunoprecipitation assay, inferred by curator [GTRD, TRED]; PMID 27924024, 17202159
- Hoxb1 (homeobox B1): chromatin immunoprecipitation assay, inferred by curator [GTRD, ORegAnno, PAZAR, TRED]; PMID 17202159, 18971253, 27924024, 26578589
- Hoxa5 (homeobox A5): chromatin immunoprecipitation assay, inferred by curator [GTRD, TRED]; PMID 27924024, 17202159
- Nepn (nephrocan): inferred by curator [TRRUST]; PMID 29087512, 25209250
- Psmc5 (protease (prosome, macropain) 26S subunit, ATPase 5): chromatin immunoprecipitation assay, inferred by curator [GTRD, TRED]; PMID 27924024, 17202159
- Scd1 (stearoyl-Coenzyme A desaturase 1): chromatin immunoprecipitation assay, inferred by curator [GTRD, TRED]; PMID 27924024, 17202159
- Cebpe (CCAAT/enhancer binding protein epsilon): inferred by curator [TRRUST]; PMID 14576045, 29087512
- Abcc2 (ATP-binding cassette, sub-family C member 2): chromatin immunoprecipitation assay, inferred by curator [GTRD, ORegAnno, PAZAR, TRRUST]; PMID 12145812, 26578589, 18971253, 27924024, 29087512
- Etv4 (ets variant 4): chromatin immunoprecipitation assay, inferred by curator [GTRD, TRED]; PMID 27924024, 17202159
- Ncoa2 (nuclear receptor coactivator 2): chromatin immunoprecipitation assay, inferred by curator [GTRD, TRED]; PMID 27924024, 17202159
- Pou5f1 (POU domain, class 5, transcription factor 1): chromatin immunoprecipitation assay, inferred by curator [GTRD, TRED, TRRUST]; PMID 10692469, 17202159, 29087512, 27924024
- Ucp1 (uncoupling protein 1 (mitochondrial, proton carrier)): inferred by curator [TRED]; PMID 17202159
- Aldh1a1 (aldehyde dehydrogenase family 1, subfamily A1): chromatin immunoprecipitation assay, inferred by curator [GTRD, ORegAnno, PAZAR, TRED]; PMID 17202159, 18971253, 27924024, 26578589
